# MP_ABNORMAL_OVARIAN_FOLLICLE_NUMBER

Organism: Mus musculus
Source: MSigDB 2026.2.Mm, Mammalian Phenotype Ontology

abnormal numbers of spheroid cell aggregations in the ovary

Members (196):
Pabpc1l, Lin28a, Terb1, Tgfbr3l, Acvr2a, Trp73, Slx4, Top6bl, Fancd2, Fhl2, Npc1, Psmc3ip, Ggt1, Bnc1, Ezhip, Sun1, Mcph1, Fshr, Egr1, Cyp19a1, Smad3, Grem2, Irs2, Tbpl2, Zswim7,
Kif18a, Tex12, E330023G01Rik, Helq, Hmmr, Cbs, Cbfa2t2, Sycp2l, Ptpn6, Bcl2l1, Selenbp1, 4930447C04Rik, Dazap1, Kit, Meiosin, Vgf, Bax, Prdm9, Sgpl1, Csf2, Pth2, Lhb, Galt, Stk35, Kpna1,
Hfm1, Spata22, Pin1, Foxo3, Tnfaip3, Mad2l2, Atm, Fos, Ubb, Sry, Cdk2, Nbn, Figla, Spidr, Redic1, Cpeb3, Gas2, Mcm9, Zp2, Gnrhr, Wdr11, Ghr, Gpr149, Fmr1, Gja1,
Cga, Eef2k, Syce3, Rad21l, Zcchc8, Tm9sf5, Kash5, Fancf, Cyp27b1, Ccs, Thumpd1, Brme1, Brca2, Prop1, Fzd1, Dmc1, Prkaa1, Trip13, Gmnc, Nobox, Tial1, Zcwpw1, Ythdc2, Kiss1r, Gdf9,
Patl2, Terb2, Smpd3, Arid5b, Swsap1, Vdr, Asah1, Taf4b, Nlrp2, Fst, Csf1, Ranbp9, Amh, Mcm8, Immp2l, Crybb2, Casp3, Esr2, Meioc, Foxl2, Fshb, Pcyt1b, Fancc, Inhba, Pcsk6,
Ahr, Vrk1, Lepr, Nemp1, Atr, Agpat1, Fancm, Elavl2, Sfrp4, Tmco1, Inha, Kl, Adrm1, Zc3hc1, Brip1, Aqp4, Polr3h, Lhcgr, Zglp1, Sohlh1, Cdk6, Fads2, Cdkn1b, Dazl, Sh2b1,
Gadd45g, Stra8, Rec8, Cdkn1c, Spo11, Syce1, Zp3, Rspo1, Scaper, Msh5, Safb, Uchl1, Bmi1, Fanca, Nr2c2, Casp2, Sod1, Abhd2, Ntrk2, Nfe2l2, Hsf2, Sycp1, Lhx8, Apc, Prlr,
Rec114, Gclm, Tiparp, Kitl, Lep, Ewsr1, Faap100, Esr1, Adamts1, Lats1, Hsf2bp, Sohlh2, Ankrd31, Sox3, Rnf111, Smc1b, Scai, Pgr, Nsmf, Zfx, Mei4

Exact source: MP:0008871
